glycerol transmembrane transport
Gallus gallus, Gene Ontology annotations

The directed movement of glycerol across a membrane. Glycerol is 1,2,3-propanetriol, a sweet, hygroscopic, viscous liquid, widely distributed in nature as a constituent of many lipids.

Identifier: GO:0015793
Parent terms: is a polyol transmembrane transport; is a carbohydrate transmembrane transport
Aspect: biological process
Evidence codes: IBA biological aspect of ancestor; IEA electronic annotation

Genes annotated directly (6):
- AQP10 (aquaporin 10): involved in, IBA; IEA
- AQP1 (aquaporin 1): involved in, IEA
- AQP3 (aquaporin 3): involved in, IBA; IEA
- AQP7 (aquaporin 7): involved in, IBA
- AQP2 (aquaporin 2): involved in, IEA
- AQP11 (aquaporin 11): involved in, IEA
